Organism: Homo sapiens
Source: GTRD 20.06
Method: at least one ChIP-seq meta-cluster of the factor in the promoter, -1000 to +100 bp from the transcription start site

Bound genes (82):
- AC005540.1
- ACSM3 (acyl-CoA synthetase medium chain family member 3)
- ADAMTS9-AS2 (ADAMTS9 antisense RNA 2)
- AHDC1 (AT-hook DNA binding motif containing 1)
- AL139420.2
- BRAF (B-Raf proto-oncogene, serine/threonine kinase)
- CA1 (carbonic anhydrase 1)
- CAPN1 (calpain 1)
- CCDC106 (coiled-coil domain containing 106)
- CDC14B (cell division cycle 14B)
- COL6A1 (collagen type VI alpha 1 chain)
- CREB1 (cAMP responsive element binding protein 1)
- CRYBB2 (crystallin beta B2)
- CSNK1G2 (casein kinase 1 gamma 2)
- CSNK2A1 (casein kinase 2 alpha 1)
- DNAJB2 (DnaJ heat shock protein family (Hsp40) member B2)
- DOK1 (docking protein 1)
- DXO (decapping exoribonuclease)
- EMC10 (ER membrane protein complex subunit 10)
- EMD (emerin)
- ENSG00000120709
- ENSG00000223725
- ENSG00000234283
- ENSG00000234816
- ENSG00000237054
- ENSG00000258647
- ENSG00000267179
- FBXO34 (F-box protein 34)
- FBXO34-AS1 (FBXO34 antisense RNA 1)
- GARIN5A (golgi associated RAB2 interactor 5A)
- H1-2 (H1.2 linker histone, cluster member)
- H2AC12 (H2A clustered histone 12)
- H2AC8 (H2A clustered histone 8)
- H2BC12 (H2B clustered histone 12)
- H2BC3 (H2B clustered histone 3)
- H2BC5 (H2B clustered histone 5)
- H3C10 (H3 clustered histone 10)
- H3C12 (H3 clustered histone 12)
- H4C2 (H4 clustered histone 2)
- H4C5 (H4 clustered histone 5)
- H4C8 (H4 clustered histone 8)
- HECA (HECA ribonucleoprotein granule regulator)
- HES4 (hes family bHLH transcription factor 4)
- IFT46 (intraflagellar transport 46)
- ISG15 (ISG15 ubiquitin like modifier)
- ISG20L2 (interferon stimulated exonuclease gene 20 like 2)
- JOSD2 (Josephin domain containing 2)
- KICS2 (KICSTOR subunit 2)
- LINC00114 (long independently transcribed non-coding RNA 114)
- LINC02453 (long independently transcribed non-coding RNA 2453)
- LOC105378933 (uncharacterized LOC105378933)
- LOXL3 (lysyl oxidase like 3)
- METTL25B (methyltransferase like 25B)
- MIR3143 (microRNA 3143)
- MIR4757 (microRNA 4757)
- MSRB2 (methionine sulfoxide reductase B2)
- NSUN4 (NOP2/Sun RNA methyltransferase 4)
- NUDT18 (nudix hydrolase 18)
- PDE4A (phosphodiesterase 4A)
- PML (PML nuclear body scaffold)
- PPFIA3 (PPFI scaffold protein A3)
- RALGAPA1 (Ral GTPase activating protein catalytic subunit alpha 1)
- RBKS (ribokinase)
- RFX1 (regulatory factor X1)
- RHBDD1 (rhomboid domain containing 1)
- RNU6-921P (RNA, U6 small nuclear 921, pseudogene)
- RPL38 (ribosomal protein L38)
- SERPINA7 (serpin family A member 7)
- SLC35D4 (solute carrier family 35 member D4)
- SPAG4 (sperm associated antigen 4)
- STAP2 (signal transducing adaptor family member 2)
- STOML1 (stomatin like 1)
- TMEM259 (transmembrane protein 259)
- TP53BP1 (tumor protein p53 binding protein 1)
- TSPAN31 (tetraspanin 31)
- UQCC4 (ubiquinol-cytochrome c reductase complex assembly factor 4)
- VCAN (versican)
- VPS37B (VPS37B subunit of ESCRT-I)
- WHR1 (winged helix repair factor 1)
- ZBTB21 (zinc finger and BTB domain containing 21)
- ZNF580 (zinc finger protein 580)
- ZNF581 (zinc finger protein 581)

Factor: PIAS4 (protein inhibitor of activated STAT 4)
